# GOBP_PERICYTE_CELL_DIFFERENTIATION

Organism: Homo sapiens
Source: MSigDB 2026.2.Hs, GO biological process

pericyte cell differentiation

Members (7):
- ACTA2 (actin alpha 2, smooth muscle)
- CD34 (CD34 molecule)
- NOTCH1 (notch receptor 1)
- OSR1 (odd-skipped related transcription factor 1)
- PDGFB (platelet derived growth factor subunit B)
- SPI1 (Spi-1 proto-oncogene)
- TGFB2 (transforming growth factor beta 2)

Exact source: GO:1904238
